# neuromuscular process controlling posture

Organism: Sus scrofa
Source: Gene Ontology annotations
Aspect: biological process
Evidence codes: IEA electronic annotation

Any process in which an organism voluntarily modulates its posture, the alignment of its anatomical parts.

Genes annotated directly (1):
- CNTNAP1 (contactin associated protein 1): involved in, IEA

Identifier: GO:0050884
Synonyms: regulation of posture
Parent terms: is a neuromuscular process
